# dendrite membrane

Organism: Macaca mulatta
Source: Gene Ontology annotations
Aspect: cellular component
Evidence codes: IBA biological aspect of ancestor; IEA electronic annotation

The portion of the plasma membrane surrounding a dendrite.

Genes annotated directly (5):
- MPP2 (MAGUK p55 scaffold protein 2): located in, IEA
- KCNC1 (potassium voltage-gated channel subfamily C member 1): is active in, IBA | located in, IEA
- LAMP5 (lysosomal associated membrane protein family member 5): located in, IEA
- DAGLA (diacylglycerol lipase alpha): is active in, IBA | located in, IEA
- SGCE (sarcoglycan epsilon): located in, IEA

Genes annotated directly: is active in, IBA (15):
- GABRG2 (gamma-aminobutyric acid type A receptor subunit gamma2)
- GABRG1 (gamma-aminobutyric acid type A receptor subunit gamma1)
- GABRA5 (gamma-aminobutyric acid type A receptor subunit alpha5)
- KCNC3 (potassium voltage-gated channel subfamily C member 3)
- GABRA2 (gamma-aminobutyric acid type A receptor subunit alpha2)
- KCNC2 (potassium voltage-gated channel subfamily C member 2)
- GABRE (gamma-aminobutyric acid type A receptor subunit epsilon)
- KCNC4 (potassium voltage-gated channel subfamily C member 4)
- GABRA6 (gamma-aminobutyric acid type A receptor subunit alpha6)
- GABRA3 (gamma-aminobutyric acid type A receptor subunit alpha3)
- GABRG3 (gamma-aminobutyric acid type A receptor subunit gamma3)
- AKAP5 (A-kinase anchoring protein 5)
- KCNB1 (potassium voltage-gated channel subfamily B member 1)
- GABRA1 (gamma-aminobutyric acid type A receptor subunit alpha1)
- GABRA4 (gamma-aminobutyric acid type A receptor subunit alpha4)

Further genes annotated to more specific terms (11):
- ATP6AP2 (ATPase H+ transporting accessory protein 2)
- CLCN2 (chloride voltage-gated channel 2)
- GPER1 (G protein-coupled estrogen receptor 1)
- GRIA1 (glutamate ionotropic receptor AMPA type subunit 1)
- ICAM5 (intercellular adhesion molecule 5)
- LRRC4C (leucine rich repeat containing 4C)
- SHISA6 (shisa family member 6)
- SHISA7 (shisa family member 7)
- SHISA8 (shisa family member 8)
- SHISA9 (shisa family member 9)
- TRPV1 (transient receptor potential cation channel subfamily V member 1)

Identifier: GO:0032590
Parent terms: is a neuron projection membrane; part of dendrite
Child terms with annotated genes: dendritic spine membrane (12)
